# Vitelliform Macular Dystrophy

Organism: Homo sapiens
Source: Enrichr library DisGeNET
Set type: genes associated with a disease
Resource: https://www.disgenet.org

Genes (36):
- PRPH2 (peripherin 2)
- MAK (male germ cell associated kinase)
- GNB3 (G protein subunit beta 3)
- PEDS1-UBE2V1 (PEDS1-UBE2V1 readthrough)
- DECR1 (2,4-dienoyl-CoA reductase 1)
- RPE (ribulose-5-phosphate-3-epimerase)
- ALOX15 (arachidonate 15-lipoxygenase)
- FPR2 (formyl peptide receptor 2)
- DDB1 (damage specific DNA binding protein 1)
- WNT16 (Wnt family member 16)
- CREB1 (cAMP responsive element binding protein 1)
- ZNF629 (zinc finger protein 629)
- IMPG1 (interphotoreceptor matrix proteoglycan 1)
- RSPO3 (R-spondin 3)
- COL18A1 (collagen type XVIII alpha 1 chain)
- ZNF569 (zinc finger protein 569)
- ZNF253 (zinc finger protein 253)
- PEDS1 (plasmanylethanolamine desaturase 1)
- BEST1 (bestrophin 1)
- ROM1 (retinal outer segment membrane protein 1)
- RREB1 (ras responsive element binding protein 1)
- ALOX12 (arachidonate 12-lipoxygenase, 12S type)
- TRIM27 (tripartite motif containing 27)
- NOS1 (nitric oxide synthase 1)
- IMPG2 (interphotoreceptor matrix proteoglycan 2)
- GPT (glutamic--pyruvic transaminase)
- UBE2V1 (ubiquitin conjugating enzyme E2 V1)
- PYGM (glycogen phosphorylase, muscle associated)
- DMD (dystrophin)
- CPED1 (cadherin like and PC-esterase domain containing 1)
- ZNF436 (zinc finger protein 436)
- CPLANE1 (ciliogenesis and planar polarity effector complex subunit 1)
- C1QTNF5 (C1q and TNF related 5)
- ZNF763 (zinc finger protein 763)
- PLXNA2 (plexin A2)
- RHO (rhodopsin)
